Organism: Homo sapiens
Source: Gene Ontology annotations
Aspect: biological process
Evidence codes: IBA biological aspect of ancestor; IDA direct assay; IEA electronic annotation; IMP mutant phenotype; ISS sequence or structural similarity; TAS traceable author statement

Genes annotated directly (15):
- BDNF (brain derived neurotrophic factor): involved in, IDA (occurs in hippocampus stratum radiatum) PMID:19036963
- CUX2 (cut like homeobox 2): involved in, ISS (occurs in cortical layer II; occurs in cortical layer III); IEA
- GHRL (ghrelin and obestatin prepropeptide): acts upstream of or within, IDA PMID:16491079 | involved in, IBA
- GPRASP3 (G protein-coupled receptor associated sorting protein family member 3): involved in, ISS (occurs in cerebral cortex; occurs in Ammon's horn); IEA
- GRID2 (glutamate ionotropic receptor delta type subunit 2): involved in, IMP PMID:27418511
- IL1RAPL1 (interleukin 1 receptor accessory protein like 1): involved in, ISS
- LRRC4B (leucine rich repeat containing 4B): involved in, ISS; IBA; IEA
- NLGN1 (neuroligin 1): acts upstream of or within, IDA PMID:24613359 | involved in, ISS
- NLGN3 (neuroligin 3): involved in, ISS
- NRXN1 (neurexin 1): involved in, TAS PMID:15797875; ISS
- PTPRD (protein tyrosine phosphatase receptor type D): involved in, ISS
- SLITRK2 (SLIT and NTRK like family member 2): involved in, ISS; IBA; IEA
- SRPX2 (sushi repeat containing protein X-linked 2): involved in, IDA PMID:24179158; IBA; IEA
- SYNDIG1 (synapse differentiation inducing 1): involved in, IDA PMID:20152115; IBA; IEA
- WNT7A (Wnt family member 7A): involved in, IDA PMID:18986540

Genes annotated directly: involved in, IEA (9):
ADNP EEF2K EFNA5 IQSEC2 OXT PRKCA ST8SIA2 STAU2 THBS2

Genes annotated directly: involved in, IBA (8):
CLSTN1, CLSTN2, CLSTN3, SLITRK1, SLITRK3, SLITRK4, SLITRK5, SLITRK6

Genes annotated directly: involved in, ISS; IEA (6):
- NLGN2 (neuroligin 2)
- DLG5 (discs large MAGUK scaffold protein 5)
- IL1RAP (interleukin 1 receptor accessory protein)
- EPHB2 (EPH receptor B2)
- EPHB3 (EPH receptor B3)
- EPHB1 (EPH receptor B1)

Further genes annotated to more specific terms (7):
AGRN CDKL5 DLG4 LRRC4C SEMA4A SEMA4D VSTM5

GO term: positive regulation of synapse assembly
Any process that activates, maintains or increases the frequency, rate or extent of synapse assembly, the aggregation, arrangement and bonding together of a set of components to form a synapse.
Identifier: GO:0051965
Synonyms: positive regulation of synapse biogenesis; positive regulation of synaptogenesis; up regulation of synapse assembly; up-regulation of synapse assembly; upregulation of synapse assembly
Parent terms: is a positive regulation of nervous system development; is a regulation of synapse assembly; is a positive regulation of cell junction assembly
Regulates: positively regulates synapse assembly
Child terms with annotated genes: positive regulation of synaptic assembly at neuromuscular junction (1); positive regulation of excitatory synapse assembly (6); positive regulation of inhibitory synapse assembly (3)
